negative regulation of ovarian follicle development
Gallus gallus, Gene Ontology annotations

Any process that stops, prevents or reduces the frequency, rate or extent of ovarian follicle development.

Identifier: GO:2000355
Parent terms: is a negative regulation of developmental process; is a regulation of ovarian follicle development
Regulates: negatively regulates ovarian follicle development
Aspect: biological process
Evidence codes: IEA electronic annotation

Genes annotated directly (1):
- HYAL3 (hyaluronoglucosaminidase 3): involved in, IEA
